microRNA set: GO0005683 u7 snrnp
Species: Homo sapiens
Database: miEAA, miRWalk GO mature

microRNAs (14):
- hsa-miR-24-3p
- hsa-miR-500a-5p
- hsa-miR-877-3p
- hsa-miR-125b-5p
- hsa-miR-195-5p
- hsa-miR-124-3p
- hsa-miR-183-5p
- hsa-miR-16-5p
- hsa-miR-92a-3p
- hsa-miR-363-3p
- hsa-miR-330-3p
- hsa-let-7b-5p
- hsa-miR-193b-3p
- hsa-miR-320a-3p
